imaginal disc eversion (GO:0007561)
Drosophila melanogaster, FlyEnrichr library GO Biological Process GeneRIF

Set type: genes linked to the term through PubMed papers that mention both

Genes (9):
- Egfr (Epidermal growth factor receptor)
- fra (frazzled)
- HtrA2 (HTRA2-related serine protease)
- Pfas (Phosphoribosylformylglycinamidine synthase)
- Prat (Phosphoribosylamidotransferase)
- shg (shotgun)
- sqh (spaghetti squash)
- wg (wingless)
- zip (zipper)
